Set: FOXD3
Species: Homo sapiens
Database: Harmonizome dataset JASPAR Predicted Human Transcription Factor Targets 2025
Description: forkhead box D3. This gene belongs to the forkhead family of transcription factors which is characterized by a distinct forkhead domain. Mutations in this gene cause autoimmune susceptibility 1. [provided by RefSeq, Nov 2008] (NCBI Entrez Gene Database, 27022)
Link: https://ncbi.nlm.nih.gov/gene/27022
Set type: transcription factor
Association: target gene-transcription factor associations predicted using known transcription factor binding site motifs
Measurement: association by computational motif search

Genes (2500):
ZNF430, H4C15, IL3RA, ZDHHC4, CNKSR2, GPATCH1, TPSB2, DDB2, TMSB4Y, EBF1, CARNS1, SPINT2, KCNRG, MAFF, TTLL13, NAPEPLD, CCT5, ATPSCKMT, RORA, H3C7, ATIC, SPDYE8, MYBL2, MAVS, F12,
WDR70, HLA-F, SYT12, SH3KBP1, PF4, SPMAP1, MIIP, UGT2B4, ZNF880, KLHL12, GNB5, DPEP2NB, FAM170A, LPO, ADAD1, H2AC11, ATP6V0A1, OGFOD2, CTHRC1, ZNF487, CDC42EP1, STIP1, NIBAN2, VWC2, PSMD4,
RAB3GAP1, KHDC1L, SMARCAL1, RSPH14, NXF2, NIPSNAP2, COX6A1, GNG14, EI24, VAMP7, CABS1, NKX2-5, CDKL2, ZC3H6, TUBGCP4, ALDOB, NOP58, NT5M, RRAD, PDHX, MED28, RAB10, IL9R, CD160, MMP12,
TAF7L, PTHLH, ARHGAP11B, SERPINB6, CLNS1A, PGAP6, SERPINE3, TIAM2, POLR3K, STAP2, PPCDC, OR4X2, EFR3B, IFNAR2, SSX2B, CALR3, H2BC4, TM6SF1, HROB, SLC35G6, CDH19, ERICH5, SCN1A, ANKLE1, DHRS7,
MTHFD2, CDKL4, SENP7, FUT3, ATG101, HNRNPAB, CRLF2, COX6B1, PPP1R15A, ADAM20, GTF2IRD2B, CRCP, OCM, YY2, OR1L8, FBXO16, FKBPL, LRRC37A3, SETDB2, TAAR5, DCAF1, TICRR, PRKCG, TRIM59, PAGR1,
GNAT1, SERPINE1, SCNN1B, GPR32, IFNK, SELENOI, CTSB, OR4N2, CCN4, TIPE2, TNFAIP8L2-SCNM1, OSCP1, TMSB10, ZDHHC17, LOC102724560, MED21, TJP3, MRPL42, APOL5, PCBD2, SIN3B, CHRM5, TRIM43B, NMI, CRIPTO3,
NOL6, SLITRK1, SAGE1, TMED2, CDK11A, TRIM15, PGAP1, ZSWIM4, AP2M1, MRPL53, ZIM3, KRTAP10-11, FXYD4, MED23, ENPP3, SMIM31, ABHD17C, REPIN1, ANTXR2, EXD2, LRTOMT, LRRC51, SURF6, OR2M2, DNAJB6,
FNDC3B, ZSCAN12, ALG5, SUGCT, HOXD11, SPRR2E, ATG13, CTRC, ZNF544, ANTKMT, TTI2, MLST8, PDE1B, CFLAR, FMR1NB, TRIM64, NHERF4, KPNA6, KCNJ6, KCNH5, SMG8, PAFAH1B1, AVEN, RB1CC1, KAT5,
DDX27, GCDH, SPINK6, PDIA3, SSR3, RFTN2, COX7A2L, SSX4, COX7B2, BCKDK, GAS2L3, OR8U1, FHIP2B, MTO1, CGAS, SETBP1, BCL11A, IGFLR1, UHMK1, MCTS1, C1D, UBE2T, NOP10, ABCA10, L1TD1,
RMND1, CLEC1B, OR52N4, KCNA4, S100PBP, HOOK2, HAUS1, ATP5F1A, OPN1MW3, DAZAP2, TMA16, ZNF365, SULT1C4, ZNF843, MRFAP1, SLC2A11, MUC20, C3AR1, BANP, OR4F17, MRPL4, MORC1, CLDN23, LTA4H, EFNA5,
BCL11B, UQCRC1, ACSM4, UBXN6, CFAP300, DPH1, ALDH3A2, LYPD4, DMRTC2, SPDYE18, ZNF57, SCG2, TMEM94, DCPS, FZD9, CBFB, ZNF575, OR2L2, ORAI1, PGA4, PGA5, SLCO1B3, PAPPA, ACSM6, TAF5,
THOP1, LONP2, OR11H4, TYRO3, RAB11FIP1, CTSK, EFHD1, GARIN1A, MAP2K5-DT, SLAMF7, ZNF43, CD163L1, LIMK1, CGN, SLC39A10, GMEB1, FANCG, MISP3, SCN1B, TLCD3B, TGIF2LY, TRAF4, WDTC1, UVSSA, ACOT1,
LIPC, DHODH, SLCO1B1, AIFM2, TCTN1, H6PD, DIS3L, EFCAB9, RIMBP2, SUN3, FAT4, KLHL7, AASDH, ZYG11A, SLC7A9, AFF3, PRR27, SCN3A, G3BP2, AMPD2, ZNF521, CPM, CDY1, FOXD4L1, CDRT4,
ZNF705A, GSTP1, CDY2A, AKR1A1, MS4A12, OR2M3, OR2H1, FRRS1, CLCA4, CDC73, FURIN, STK39, TMIGD1, PTP4A1, JCAD, ERVV-2, SBK3, TNFSF15, NAE1, ZNF721, CANX, MTMR3, NDUFS8, VN1R5, SLK,
NLRP9, PRL, NIT2, MCCD1, ZNF460, CEBPZOS, IGSF1, PRDX1, SPCS1, ARHGAP11A-SCG5, ZW10, DEFB107A, METTL23, RMND5B, RPS27A, MICAL2, DEFB107B, ARRDC2, SPDYE11, FUT5, MOGAT1, GPR34, VN1R1, ZSCAN9, MARCHF7,
GSDMB, TEKTL1, ATG4D, SF3B2, PLCH2, NME2, BCAP29, BABAM1, TNFRSF13B, OR5C1, OR11A1, GALNTL5, RPA4, CEACAM18, ZC3H12B, ZC4H2, PYY, TACC1, HAS2, LAPTM4B, KIF18B, TP53BP1, TMEM63B, LRRTM1, UGT2B7,
SRGN, SEPTIN8, SCGB3A2, HHLA2, NUTM1, BCHE, ZBTB5, BMPR1B, OR5J2, SNX31, PCMT1, OBP2A, RBCK1, TSPO, CAPNS1, PLAC8L1, CORO7-PAM16, FGD6, PDK2, UGT2B10, FAM110A, IRGC, ZNF572, PIK3C3, FOXJ2,
SLC7A8, CCDC200, IFT140, CRAMP1, SLC26A11, DNAJC6, LCN12, OTUB1, NENF, ZDHHC5, PADI3, NACA, TRAPPC8, TARP, NXF2B, RBM7, EVI5, NPEPPS, RYBP, VEGFD, CLPTM1, MORN3, MRPS17, DNAJC19, HSPBAP1,
SEPSECS, MEF2B, RFXANK, BORCS8-MEF2B, MIER3, COPG1, NAGS, AMPD1, LDHA, CTSC, CNOT8, SMAD4, UQCRB, GLMN, PARP9, ZNF687, PIGG, ODF4, STAC3, WSB1, LURAP1, AP1M1, RHOXF2, IDS, REP15,
FMN1, VIT, RAB38, FLG2, RP1L1, NOL10, ERICH2, SLC39A8, HAPLN2, SHBG, KRT40, CCDC13, PLIN4, AP1M2, MAPRE1, CD52, GRID2IP, SCYGR10, SOWAHA, KXD1, PRRT1B, TMEM202, BLK, PGA3, PDCD2L,
MARCHF2, MPLKIP, STAP1, WFDC11, GAS2L1, COMMD3, PCDHB5, RNF212B, XRCC5, PFDN4, TLR1, PSEN2, TTC24, HVCN1, SH2D3C, TRIM26, COL26A1, CLDN2, BUB1B-PAK6, PUS1, CST8, SENP5, PCDHB2, GNAT3, PMPCB,
PLAU, ZNF783, PMEL, PPP1R9B, GJA9, HTR3D, TOMM22, TTC1, ZNF98, SPATA31A3, COQ5, SFI1, USP14, MRPL47, PARD3, OR14A16, FCSK, RBP7, TMEM39B, ZNF706, GALNT3, SETD6, ACSM5, OR5AC2, IL17RE,
TLCD2, MYH3, NUMA1, EIF2S3, UGT1A7, CDPF1, RNF138, DYNC2I2, PRDM9, NFX1, PPP5C, SLC11A1, NEUROD6, SNX27, FASTKD3, GNG10, NDUFAF1, GOLGA1, TMLHE, TMOD1, DSCAM, UTY, ABCB1, PCNX4, PSKH2,
NDRG1, SORBS3, UBOX5, VWC2L, EPAS1, MPHOSPH9, ZNF444, ITPR3, GDNF, HDAC8, PPIAL4A, TMPRSS4, SMIM40, COMMD3-BMI1, HTR3E, CRYGS, HIGD1C, OBI1, SPATS2L, METTL2B, MLLT10, BANF1, PARG, TXNRD1, GORAB,
PCDHA5, NCF1, HEPACAM2, FAM246C, MRO, RAB37, NDUFB5, PHYH, ATCAY, AMHR2, CDR2, CCDC63, RGS8, CASP9, RB1, WDR5, BAX, SERHL2, ADAMTS6, ATAD1, LGALSL, NUDT19, AZIN1, ZNF157, EYS,
NUMB, EPG5, CCDC181, COPS5, GATD3, CAPRIN2, ZNF581, ZNF580, SUGP1, KLF6, PCDHGA5, BCL2L14, FAM217A, RAB27B, AMTN, HBB, NUS1, SPDL1, IKBKG, SLC38A11, PLEKHJ1, CENPS-CORT, ZNF700, PLAUR, SRSF3,
EPB41L1, RPS21-DT, SPDYE17, COLGALT1, MKRN2OS, MSX2, RNASE6, RNLS, OR12D1, ZNF852, PRR15, CHID1, SPDYE12, ASB11, ZNF554, COQ8B, PCDHGA1, TMPRSS11A, ETS1, PDE4D, PCGF2, ZNF546, DEFB105A, OR1K1, SLC52A1,
MAGEA8, TNXB, ARTN, OR13A1, CLEC1A, AACS, KANSL1, M6PR, MGST1, ATOH1, TMEM191C, CNOT2, SPINT1, CD4, UTS2, FKBP4, PRAMEF11, OR10AG1, SPATA21, OR7C2, FAM111A, CD83, DNM1L, DPPA3, SH3BP5,
ZNF669, FOLH1, CERK, SHC1, B4GALNT2, OR10J1, DENND6A, LUZP4, GNAS, HSCB, FDPS, FLII, FER, HDAC1, SENP2, PKIG, RBMS2, SEMA4F, KRTAP20-2, TMEM63A, SMPDL3B, PABPC3, SIRT4, ICAM2, ADAMTSL1,
NCOA7, STK11IP, NFIA, PIGB, CRYGB, MAGOHB, CREB1, KRT25, CEMIP2, IRF1, ARHGAP9, FAM229B, MZT1, ABLIM3, ZBED11, TSPAN3, SPHK1, ITIH1, RDH12, LRRFIP2, CDKN3, TMEM209, CLDN10, OR4D11, KLRC2,
MAP3K7, TCEAL6, AP5S1, A4GNT, GRIA2, ADH7, TAX1BP1, ACKR4, TFF2, SPATA31A7, CIRBP, CLASP1, SOCS5, HSD17B3, ARMCX5, TRIB3, METAP1, HCAR2, OR5BS1, LRRN3, PSMA7, CCR2, ZCCHC3, CLEC4G, NUCB1,
CHRAC1, OR6C3, REC8, RNF207, ABCA6, SPEM3, CRTAP, RAB43, COPS3, ASB15, WWTR1, OR51E1, ACP7, P2RX3, PRAMEF26, ERAP2, TRIM60, ZNF597, CP, DCAF11, SCML1, HMSD, DDX25, OR2L3, ZNF705B,
TLR6, AKNA, LRRC19, PHF8, PI4K2B, SRGAP1, MIOS, RERG, MCM5, DUS2, TCTN2, PLA2G1B, ZNF507, INSIG2, JAM2, GALP, MRPL13, IL33R, IL18R1, CD36, SPAG4, CLEC2L, WEE1, AGR2, TERF2,
RCCD1, STX10, KRTAP20-4, FRAT1, CXXC4, PPARD, H2AC14, KRTAP9-1, P2RY10, BBS1, SLC39A3, FEM1C, SPMIP11, SLC38A1, ASB16, NLRP6, BIRC3, DAAM2, COL5A2, ALDH16A1, CD40LG, PGLS, CYP4Z1, PCOLCE, IL6ST,
STK32C, NMUR2, PRICKLE3, DIS3L2, DBR1, TNFRSF10A, GGTLC1, FCER1G, BRIP1, MICA, PPP1R42, FGF16, ZSCAN16, ALG9, DNAH14, CD101, CD180, HOXC4, PAFAH1B2, PNPLA7, SEMA3G, MAP1S, WDR89, TRIM40, ABI3BP,
ZNF723, RGPD8, DEUP1, SGSM3, TMPRSS3, PLBD2, FIBIN, REG4, FGF14, CRISP1, PPIAL4E, TAF3, UPK3BL1, ALDH2, YKT6, F5, KASH5, SMARCA5, MEIOB, DRICH1, SLC17A4, LY6E, CCDC18, FFAR2, VDAC3,
POLI, OR4E1, GPC3, TCF7L2, FXN, SMARCD1, PARK7, TMEM222, TMEM156, TCEAL1, PLK3, MKRN3, PSMB3, ADAMTS19, VGLL1, CDC42SE2, ASMT, CLPSL2, UTP20, PEBP1, VSIG10, FAM246B, LMO3, ZNF222, PIF1,
CRTAM, MAPK8IP3, NCR3, CRACR2A, TARDBP, MTRES1, EIF2S3B, ATP13A3, MOSPD3, PUS3, LYZ, PAX5, CHRNB3, MBNL2, CD200R1, IBSP, SLCO1B3-SLCO1B7, THSD1, DGAT2, TRIM64C, ZNF169, SLC1A4, SLC39A9, METTL2A, MAPK7,
RNF128, GARS1, C1QBP, ERH, BRS3, ZBED8, IL36RN, MEPCE, RLIG1, THG1L, CNTN6, UFC1, EXTL3, EXO5, IFIT5, EDDM3A, CR2, CFC1, APOBEC3F, RPL5, LRRC31, USP7, CDCA4, ZNF302, SCGB2B2,
SIL1, DTX2, UGT2A1, PAN3, ARHGEF26, ZNF561, ZSCAN25, TERF1, GPT2, SERPINA6, FCRL5, MSR1, ARHGEF10L, FSD1L, H2BC14, MS4A3, F9, SEMA6A, E2F6, HTR1E, OR11H7, MAP1LC3C, TRIM69, BARHL1, FAM47C,
GPR65, CELA2A, HLA-DRA, GNPTAB, LRRC27, EVI2B, KIF6, SYCP2L, CRACD, SLC51B, OR4K17, COIL, FZR1, RUVBL1, CGNL1, CRTC1, SELENOP, OR1F1, BMP3, EP300, ZNF676, OR5K1, ZNF619, LDB2, HTR3A,
ANKUB1, CTAGE8, CHMP6, REPS2, EXOSC3, SEC14L6, NME1, KLK13, MAST3, RBM17, PPP4R4, FBXL5, SPICE1, TAL2, SMIM42, CD300LD, TMEM98, CDK12, UGT2B28, EVI2A, ASS1, SMIM9, YIPF6, DAPP1, ARF6,
OR4C6, NUP42, DYDC1, GSTK1, BNIP1, TOM1L1, TUT1, TBKBP1, TMC1, SSR1, GABRA6, FAM9B, DIO2, ZNF221, C1QB, SGCA, CLBA1, HCAR3, OR4P4, ACBD7, TDRD1, VWA5A, SLC5A4, MAGEB18, PCDHB15,
RAB36, CAPN13, LEPROTL1, MMP27, MED31, CCNB3, TTF1, ATAT1, YEATS2, STOX1, DNAJC15, RBMXL2, NIP7, BCL6, MRPS30, ZNF354A, PPARG, TMEM120B, TTC17, MCM8, MBTPS2, SPMIP7, BEND2, ZNF586, NUGGC,
UBTFL1, MYT1L, SLC25A26, ROS1, CNTN5, IL9, IFNA1, RPS21, MYOCOS, TSPAN19, RPL26L1, TMT1A, PGLYRP2, CLASRP, MARK1, RHOJ, SNRNP35, LDLRAD4, GIPC3, TRAF1, OR4S2, FAM25G, MRNIP, NLE1, FASLG,
DRC2, DEFB131B, METTL22, FCAR, OR5F1, WSCD2, ZNF136, BPNT1, HLA-DQA2, GPR15, IER2, MYRFL, ADGRE5, RPSA, TRDN, MCTS2, OR4K14, PARP10, NFILZ, MIS18BP1, SPATA12, SEPTIN14, PPM1N, CLEC18B, SPATA31C1,
AARSD1, FPR1, MUSK, ENDOG, ABCA9, TEX19, ATP6V0D1, CWF19L1, LAIR2, RBM42, MCAT, WDR13, OR4K2, ANKRD40, HLA-A, NSG1, CDK1, RUNX1T1, ZNF620, PRR13, OR2L5, LGALS12, JAK1, AS3MT, CASP5,
PDP2, RAB5IF, RAB27A, PIGBOS1, CHD9NB, ACSM1, GALNT6, RPP40, VPS41, GOT1L1, LIPH, SPAG1, PKP1, IMPG2, PTPMT1, SETX, TTBK1, MIPOL1, SLC25A53, MYCBPAP, RIPOR2, SYT1, CDH10, RPL3L, SAMD1,
CDC34, GPRC5A, TARM1, BCLAF3, ACE2, MALRD1, ZNF891, CCDC197, NCKAP1L, IYD, SMIM19, ZBTB32, ASIC5, GZMM, TGIF2LX, OR4D9, GPX4, LOC107985101, ALPK1, PLN, GPR149, E4F1, EID1, CD1E, PRPF3,
APOH, KRTAP19-3, UBA52, PXDNL, BTLA, NCKAP5, XRCC1, TMEM52B, OR10H1, RNF4, ZNF549, NAA60, FXR1, PPT1, ORM1, LIPT2, RNF7, AGR3, LRRC74A, ANGEL1, DNAJB13, KERA, CDH11, NQO2, OCLN,
EIF1AD, TUBA3E, LRRC70, CACNA1D, TMPRSS2, TIRAP, UGT3A2, OR2G6, KCNN1, PPP2CB, SCFD1, SP8, ADAMDEC1, PLEKHG1, SLC22A8, GTF2A1, ANXA10, DSPP, GMNN, ITCH, DGLUCY, PCDHA11, ZNF484, ZNF713, GTF2H3,
EIF2B1, TECRL, IL17C, HSPB8, DCAF7, TSLIG3C, OR4L1, GPHN, GLRX5, ERBIN, SLC44A5, PRR23D2, FUNDC2, SEMA3A, CSNK2A2IP, BMPR1A, CEP44, FIP1L1, CLEC4C, DCN, ZRANB1, SLC35G1, GDI2, VNN2, PLA2G4C,
CXCR1, VPS72, RGS21, HSD17B6, ALG10B, DDX19A, SYT17, GPRC5C, KCTD3, IFNA7, CCDC159, MYADM, HTR1F, APBA3, ANTXRL, DMRTB1, ARRB2, MYLK4, IQGAP2, SUCNR1, SERPINI2, COQ10A, KIAA0232, PI4K2A, LIPI,
SPATA31A5, ZNF774, TRIP4, PCLAF, OR4F6, TRMT9B, PCDHB9, SLITRK4, VPS54, ARHGAP28, ARL4D, ZNF695, GID8, NCAM1, GNA15, SPNS1, CEBPG, KANSL1L, WDR88, SPATA31A1, POLD3, CLIC4, MAJIN, ARHGEF2, CCDC97,
ZNF217, ZNF10, TSPO2, CA5A, HACD1, GCHFR, ADGRL1, SLC23A1, TRMU, CC2D2A, GSTM4, OPN3, NEGR1, IL4, ACP3, AGPAT4, RABEPK, IFNA6, GADD45G, DGKB, UTP11, PIK3R4, FAM177A1, NAA25, ATP6V1E1,
ZYG11B, MYOM2, CYP27A1, CASS4, RETREG2, RFX2, KIZ, ZSCAN26, CEP89, GMNC, CDC42BPA, SLC26A7, NIF3L1, CYP7A1, SLC18A1, PDE6G, NLRP2, FGFBP2, RAB26, ITPA, LAMC2, NUDT15, SUCLA2, NOP56, PAAF1,
TGIF2, GARIN6, ABCC11, MSH6, WFDC13, AIMP1, WTAP, MX1, NICN1, RAC2, ST3GAL6, ARL4A, CPLX2, TUBD1, POLR1B, PAK1IP1, ZNF383, NPIPB11, TRH, ECT2, RBL2, OTUD1, TMEM214, ZNF664, ZNF483,
PIK3CA, USP26, CAPSL, ZNF562, NPIPB7, PROM1, ZFYVE1, MAP2K1, TIPIN, MED20, EIF4H, MDFIC2, ADGRL2, CDADC1, TP63, MLPH, SEC14L3, PIWIL3, TRAPPC12, MSANTD3, CCSER2, TRAPPC3L, TAF2, DYDC2, RMDN2,
RAD51B, U2AF2, TAS2R42, CEP20, PRKD1, PLEKHF2, TMEM263, CROCC, OR5T1, CCDC70, CLK4, ZNF618, SYCP2, BRK1, ARCN1, PDHA2, KLHDC1, SERPINB10, MEIOC, FEZ2, PCDHA10, FRMPD2, ZNG1E, DEFA6, NXPE3,
SERPINF1, NMUR1, CATIP, CEACAM21, INIP, IL31RA, ZNF92, JPT1, CD200, LRRIQ1, FERRY3, PIGL, GJA8, DPRX, TRPC5OS, ECM1, OR1R1, TXK, TAF12, NANOS3, ITGA10, EDN1, SPECC1L, KLRF1, ZNF791,
DEFB131A, TATDN3, ALOX15B, ALDH9A1, CARHSP1, ASF1A, TGFBR3, IFNL1, MAP1B, VAMP5, DNAAF4, SYNE2, PCDHA6, OR6C70, CLPP, DEFB108B, CSN1S1, ARHGAP8, SDHAF1, RBSN, OR8J3, G6PC3, NXPE1, GRXCR2, PKN2,
PI4KB, PCDHA2, PYDC5, TCEAL2, MYADML2, FAM240A, SPATA31A6, SUPT6H, PARN, STXBP1, IFNA17, PTCRA, SMN2, SMN1, MAGED2, NR1I3, TOGARAM1, MEAK7, CIITA, IFNA21, PPP2R3B, ELAVL2, ERRFI1, PCDHB14, CRB1,
OR1A1, EPC1, P2RY12, RNGTT, CST9L, DEPDC1B, SCNN1D, CLN5, MEOX1, LAP3, PDPK1, GRAMD2B, CARD8, SPACA6, ATP6V1G3, SEC14L4, CBLL1, GPM6A, MAP2K5, NUDT4, SPATA31E1, TAF11L11, NUP50, PTRH2, GUCY2C,
PCYOX1, ZNF324B, RUNX3, NKAPL, ZNF267, HOXB8, F7, IQCF3, BAAT, ZBED6, ZC3H11A, RPAP2, SLC25A17, PTPN22, ABCC12, ZNF397, PSMB7, ZNF564, RPGRIP1, TFEC, VHL, COA4, RAD51C, TNFSF18, ZNF680,
DCAF10, NPIPB12, VPS8, DEFB103A, LACRT, SLC35G5, RASSF9, OR2C1, TMEM174, MAGEA9, CDH15, P2RY13, UGT2A2, ERMN, HDAC2, CETN3, TOPORS, SLC6A13, NME9, ST8SIA4, PLIN2, SCAMP4, LGALS14, UEVLD, MISFA,
DNAJC5G, NOX3, FBN2, SLCO1C1, EMC4, GLO1, SLC25A15, TRMT44, CTSV, IL22, PCDHA7, RNASE10, CAMSAP3, LRRN4, CRYAB, SET, BICRAL, PRAMEF4, ACP4, ANO3, ACCSL, IDI2, OR7G2, RAD52, IFNA13,
CCM2, SPINK13, LMO7, PPIAL4C, RSPRY1, PSME3IP1, WNT8A, ABHD13, OLFML2A, VAX1, CC2D2B, UBL5, FBXL12, OR2B6, PRAMEF13, ZNF224, SYCE2, CYLC2, AKNAD1, CLCC1, TIMM17A, MED24, SPEF1, ST3GAL4, GTF2H5,
SERAC1, ARL13A, GMPR, ZBTB3, ARGFX, VIL1, SNU13, NYAP2, EIF1AY, KLRK1, DBNDD2, ZKSCAN8, PSMF1, ZNF492, OR13C8, SIDT1, FKBP9, AXDND1, AHRR, METTL13, RPGRIP1L, ARMS2, FNDC7, SMAD7, CYTH2,
PIK3C2G, CSNK1A1, MCMBP, SEC23IP, SCNN1G, RPL14, ELOF1, RGS18, TMEM244, TENT2, SEC24B, BYSL, LETMD1, CCDC179, RBM19, TAAR2, ATP23, ANKRD45, ZIC1, WDR41, PCDH17, IFNA8, SLTM, PLEKHG7, OPRPN,
INHBC, EPX, PCDHA1, CHD3, APOLD1, ATP5PB, JCHAIN, SPMIP3, CATSPERB, ECSIT, GYPE, FPR3, MAPK1IP1L, PSMA8, GNG11, CTXN2, CHD9, CLDN34, PFKFB3, MMP1, NUBP2, TAF4B, OR4A15, CTSS, GYPC,
RPLP2, PLAAT3, SRRM1, PPARGC1B, OR5D14, OR5AK2, TBX3, OR6C76, DEFB113, AHCY, PSMB6, DPH2, EXOC4, OR11H12, OR11H1, ADAM21, SYNJ2BP, SLC9A1, NQO1, COX16, INPP4A, GAPDHS, SNAPC1, SAMD13, VPS25,
HSPA4L, CRKL, CFAP68, NME4, RNF43, ICE1, OR5I1, ZMYND11, IFT172, CA13, DDX24, IFI27L1, SERPINA3, IQGAP1, GABRR3, DNAJC16, PSMD1, TSHB, PECR, CFHR5, GLTPD2, MAT2B, TMIGD2, PCNA, CD37,
GLYAT, LEUTX, GBA3, IFNA14, ZNG1F, ATP6AP1, PTPRD, COL6A5, SPATA9, OR51L1, OR2A14, ERMP1, TSPAN1, TAS2R20, DTNA, HJV, ORAI2, CSGALNACT2, EQTN, ZNF525, EIF3F, PROS1, GABRG1, IDO2, SLC35A3,
OR7A5, UBL4B, RBBP6, ZNF813, C1S, ZNF208, TRHR, PLOD1, PHOX2B, FCGRT, ALPG, DUSP21, KAT14, DUS4L, GJE1, OR6A2, CARD6, POSTN, ST6GALNAC1, DHX38, OR8J2, LRRTM4, DNTT, XPOT, SPATA6L,
CILK1, EIF3B, CYP2C8, DNAJC4, GTF3C3, ARHGEF18, BMP5, SCP2D1, OR10C1, TOX4, REXO2, UGT2A3, ILKAP, REEP2, ELMO2, ZNF324, LRRC72, CALCOCO2, BZW2, CCT2, PAK4, ENOX2, ARMH3, MUC15, CD48,
ZNF395, ZNF311, SLC46A1, KPNA7, RBM33-DT, PKD1L2, SERPINA9, TEX14, IGBP1C, ZNG1B, NR4A1, TBC1D8B, INTS5, FSTL5, CLASP2, OSMR, OR14C36, MILR1, DIABLO, PCDHGB2, SGK3, GLYATL3, MEIOSIN, OR4D10, IGFL4,
COMMD10, ZNF225, ACMSD, XPNPEP3, NFATC4, PJA2, RPGR, PARP1, FBXO43, FPGT-TNNI3K, BMX, DCAF8, FDCSP, DENND1C, TMEM165, SLC15A5, LRRC30, SCGB1D4, HIP1R, FGF12, SPATA7, CT47C1, FMC1-LUC7L2, NLRP13, CFAP77,
B4GALT4, HLF, OR6C6, LIPM, SEMA3E, TUBGCP5, MED6, OTP, STOML3, OR5V1, ACYP1, GPR83, KCNJ8, TMEM220, CUTC, SLC38A3, CPHXL2, SLC35F6, VAV1, SPTA1, NHSL2, SPRYD3, RACK1, GPR55, NPR1,
ABTB3, JADE3, GJA5, MTERF2, NR2F1, ZNF684, CTNNA3, COL28A1, EXOC1, COX7A2, IFT46, ZFX, SMCO1, SCAND3, PIK3CG, EBAG9, DARS2, TYMS, PRADC1, SNAPC2, PTPRB, ANGPTL1, GIMAP8, GRXCR1, IMMP1L,
ZNF682, ATP11C, OR1L1, ZNF207, SCAF1, OTOGL, NOL11, EIF2AK1, TXLNG, ZFHX4, TTC36, KLK14, OR2T8, MRPL37, ADAP2, TEFM, VASP, IFI16, GABPB2, CDC42SE1, GFRA1, UNC45A, GNE, ERC1, ZNF709,
GIMAP5, XCR1, SEC16B, SAP30, ZNF585A, KLHL20, RNF148, ZNF112, RUNX2, HNRNPCL4, GFI1B, MAGEB16, OR5B12, CUBN, PCDHA3, ARHGEF9, PCDHB6, PRR14, TRIM24, CMC2, GRAMD1A, TM4SF20, C1GALT1C1, PIAS2, ZNF582,
RPL41, UBALD2, EHF, CABLES1, EVX1, MEF2C, NR2C2, OOSP2, GUCA1C, HOXC6, TFAP2D, COG1, LYRM1, SCML4, NMRK2, CCZ1B, OR6C1, NKTR, PHYHD1, ENTREP1, FMO4, ADAM22, MYCT1, NCLN, SYNJ2BP-COX16,
NFKB2, EIF3C, TOR1AIP1, CBL, CNNM1, NFKBIZ, RGS1, LMAN1L, NBDY, AKAP14, BOC, KRTAP19-4, ABCF1, HERC6, XAGE2, SERPIND1, ZFP69B, IFNA10, EPN2, RPL23A, TRIM2, LEMD3, LILRB1, GEMIN2, PLK2,
RAB11A, NT5E, OR4C12, PWWP3A, GOSR2, ST3GAL5, ACOT12, MED30, OTX2, CWF19L2, DHX16, CMKLR1, IFITM2, KLB, CUL4B, TRIM58, ETNK1, OR8G1, CLIC2, MORF4L2, SULF1, EFEMP2, AZIN2, CSTA, VSTM2A,
TM9SF4, BCL9, GIMAP6, GFRAL, OR6Y1, PTX3, NDUFS3, VTA1, KRTAP2-3, CATSPERT, NCAPH, MFSD11, LANCL2, OMD, ODAM, TEX12, LACC1, GPD1L, TINAG, FYRD1, EIF4EBP3, NPVF, IL27, RASAL2, OR5L2,
NSRP1, EML1, ASB17, UNC13B, DCX, PCDHGB7, OR2T12, PTGDR2, LY6G6F, ZNF347, OR5T2, F8, CNTNAP3, WASHC3, CAMKK1, MRPS5, SV2B, REEP3, RBMS3, ECD, OR5T3, CCDC152, P2RX2, TSPAN12, CDH18,
DDI2, TBC1D32, FAM114A2, MFAP3, MAB21L2, GCNT3, CNDP2, ZBBX, CTAGE15, TMPRSS11F, CCNI, OR4F29, OR4F21, OR4F16, CENPC, DGCR8, SMIM33, MOCS2, POU6F2, WAC, CRISPLD1, RNASEH2A, MSTN, GPR142, CELF2,
RRAS, FAM47B, TRIM48, SGPP2, RRP1B, ALDH4A1, FKBP1C, CALHM5, SOCS4, PRKAR1A, TBC1D19, LRRC71, SPOCK2, TOX, EPYC, SPDYA, SLC4A9, CMC4, SLC9A3, NR1I2, PLEKHA5, LIG4, OSBP2, TMEM278, CEP97,
CDC42, PAIP2, KIAA0408, OR1B1, AREG, SLC29A1, IL17F, PACRG, APOBEC3B, IFT74, CISD3, NSA2, CHRNA6, SLC17A8, TEX101, CBR4, MID1IP1, AQP10, GFAP, DPPA4, CYP4F8, ADAMTS5, SDCBP, MAGED1, RNF41,
SMIM5, CC2D1A, DDHD2, ZNF101, SEC23A, DEFB112, OTC, TAF8, CCND3, CD72, POMT1, OR4N5, TERB2, ITGA4, OR51T1, G3BP1, CHGA, THSD4, FOLR3, NR2E3, RBMXL3, GNG2, CENPA, ADAMTS10, ANGPTL3,
EIF3CL, RWDD2B, PTPRG, TRO, PCDHA8, TAB1, CCDC33, SHOC2, DLC1, OR10G8, ANK3, HEXD, TMPRSS11D, TMEM123, PLK4, PPP3R1, CLCA1, ERCC5, ELP4, SHOC1, ASCC1, RPS9, YAP1, NRSN2, REXO5,
METTL14, TIMM44, OR7C1, SELE, TRPC7, NFAT5, NME7, BLZF1, CEP290, POLR3H, RND3, CENPL, RNASE9, GPR183, PRKDC, MCM4, ANKFN1, PCDHGA12, OR4C13, ZCCHC18, ARHGAP29, TSHZ3, CD33, ULBP2, AGK,
TGFB2, TOMM5, FAABTP, CPB2, PMM1, TMEM41A, SLC9B2, KLHDC2, CRISP3, AASDHPPT, KCNV2, ACOX3, SH2D4A, RCBTB1, SLC16A4, GPR62, DCAKD, GNG12, MAD2L1, KIR3DL3, TFAP2B, RASGRP3, DNAJA3, MSANTD3-TMEFF1, SLFN12L,
TP53I13, GOLGA8T, ZNF366, PLEKHS1, BRMS1L, STRIT1, EFHC2, HTR3C, FGA, ADAMTS15, ZNF500, UGT1A9, ANGPTL7, KIRREL3, LPAR6, KIF2A, MAGEB10, RNF146, TMIGD3, VCAM1, TMEM236, TTC5, LPL, ARSG, DLGAP3,
WASL-DT, SNX20, YWHAB, MED12L, PHF20, MEI4, AGXT2, ZNF547, FBXO27, CCDC83, GLRX2, ATP10B, LRRK2, DRC8, INSYN2B, CDK10, ASCL3, TMEM212, KIR2DL4, COPS2, KLC3, IFT22, NAA35, RNF25, MBD3L2B,
HECTD2, RNF114, SPESP1, VRK1, YIPF4, PRDM7, MCM3AP, PRPF18, TXNIP, KLHL6, SPO11, SLC6A4, IFNA16, OR4B1, AKAP17A, CACNB3, IZUMO2, RPL11, SLC25A45, DPPA2, PYDC1, SMUG1, RPL21, ALAD, RAB7A,
SCN9A, ZNF596, ZNF350, TRIM43, ZCCHC13, KLRF2, OR6C68, FICD, NUP155, A2ML1, FOXR1, ADARB1, TSG101, CCDC169-SOHLH2, SLC35C1, MESP2, ACY1, PP2D1, FOXP1, HNRNPH1, IFNA4, WDCP, AP1AR, NXPE2, SPOCK1,
MATN2, GALNTL6, OR8H2, PROX2, TMEM160, DEDD2, KRTAP20-3, GPR171, CHAC2, APEX1, DOC2A, OR5K4, BORCS7, OR56B1, ZSCAN5B, ASDURF, ANKEF1, GFPT2, ARL13B, MMP7, SFRP4, MRLN, NMBR, SMIM8, P4HTM,
TAOK1, SEC11C, CDKAL1, BCS1L, NSF, OAS1, BAZ2B, CYLC1, CCDC91, PCDHB10, GUCY2D, BFAR, SLC25A18, PDE1A, SMIM18, CAVIN4, KRTAP19-6, PLPPR3, COMMD5, WDR55, BRWD1, SLC22A9, MTG1, NLRP5, SPATA31C2,
HAPLN1, OIT3, MYL1, ABCG2, MYF6, ANAPC16, AP4S1, COQ7, CYP11A1, SLC25A48, OCEL1, MTAP, IGSF6, NXPE4, NPM2, OTOA, TUBA8, SENP6, SNX8, UTP14A, BTN3A3, GNAO1, HPR, OR10G7, TLR10
